slow muscle cell migration
Danio rerio, Gene Ontology annotations

The orderly movement of a slow muscle cell from one site to another.

Identifier: GO:1904969
Synonyms: slow-twitch muscle cell migration
Parent terms: is a myotube cell migration
Aspect: biological process
Evidence codes: IMP mutant phenotype

Genes annotated directly (1):
- akap12b (A-kinase anchoring protein 12b): acts upstream of or within, IMP PMID:25534553
